Organism: Gallus gallus
Source: Gene Ontology annotations
Aspect: biological process
Evidence codes: IEA electronic annotation

Genes annotated directly (3):
- SLC2A1 (solute carrier family 2 member 1): involved in, IEA
- SLC27A1 (solute carrier family 27 member 1): involved in, IEA
- CD36 (CD36 molecule): involved in, IEA

GO term: long-chain fatty acid import across plasma membrane
The directed movement of a long-chain fatty acid from outside of a cell, across the plasma membrane and into the cytosol. A long-chain fatty acid has an aliphatic tail containing 13 to 22 carbons.
Identifier: GO:0015911
Synonyms: plasma membrane long-chain fatty acid transport
Parent terms: is a long-chain fatty acid import into cell; is a import across plasma membrane; is a fatty acid transmembrane transport
